# gastric adenocarcinoma cell line

Organism: Homo sapiens
Source: TISSUES (Jensen lab), knowledge channel; confidence from 1 to 5
Aspect: BrendaTissueOBO

Genes annotated directly: confidence 4, UniProtKB-RC (15):
- NAA15 (N-alpha-acetyltransferase 15, NatA auxiliary subunit)
- LGALS3 (galectin 3)
- TMCO1 (transmembrane and coiled-coil domains 1)
- TACC1 (transforming acidic coiled-coil containing protein 1)
- CNPY2 (canopy FGF signaling regulator 2)
- EMCN (endomucin)
- PPHLN1 (periphilin 1)
- BRI3 (brain protein I3)
- RRP7A (ribosomal RNA processing 7 homolog A)
- VMA12 (vacuolar ATPase assembly factor VMA12)
- PQBP1 (polyglutamine binding protein 1)
- PRSS1 (serine protease 1)
- PLAAT4 (phospholipase A and acyltransferase 4)
- UBE2E3 (ubiquitin conjugating enzyme E2 E3)
- RARRES2 (retinoic acid receptor responder 2)

Identifier: BTO:0002380
Parent terms: is a adenocarcinoma cell line; is a gastric cancer cell line
